Gene list: ZAP70
Organism: Homo sapiens
Source: Harmonizome dataset MSigDB Cancer Gene Co-expression Modules
Set type: co-expressed gene
Association: gene-gene associations by co-expression of genes across collections of microarray samples
Measurement: gene expression by microarray or RNA-seq
zeta-chain (TCR) associated protein kinase 70kDa. This gene encodes an enzyme belonging to the protein tyrosine kinase family, and it plays a role in T-cell development and lymphocyte activation. This enzyme, which is phosphorylated on tyrosine residues upon T-cell antigen receptor (TCR) stimulation, functions in the initial step of TCR-mediated signal transduction in combination with the Src family kinases, Lck and Fyn. This enzyme is also essential for thymocyte development. Mutations in this gene cause selective T-cell defect, a severe combined immunodeficiency disease characterized by a selective absence of CD8-positive T-cells. Two transcript variants that encode different isoforms have been found for this gene. [provided by RefSeq, Jul 2008] (NCBI Entrez Gene Database, 7535)
Link: http://www.broadinstitute.org/gsea/msigdb/cards/GNF2_ZAP70

Genes (27):
ARL4C, KLRK1, KLRB1, CD247, NKG7, GZMA, MYBL1, RASGRP1, BTN3A3, PRKCH, CD96, GZMM, ZAP70, MATK, CD7, ITGAL, NPRL2, PLAAT4, SH2D1A, SUN2, RORA, TXK, IL18RAP, TRD, BTN3A2,
PTPN4, CTSW
